Gene set: TUHR14TKB
Species: Homo sapiens
Database: Harmonizome dataset CCLE Cell Line Gene Expression Profiles
Description: A immortal human kidney-derived cell line cell that has the characteristics: Japanese renal carcinoma cells. Cell growth is slow. (Cell Line Ontology, CLO_0050897)
Set type: cell line
Association: gene-cell line associations by differential expression of gene across cell lines
Measurement: gene expression by microarray

High expression (313):
LINC00313, BCAR4, ADORA1, EGOT, GOLGB1, NOP14-AS1, CHST3, LOC100506895, NPR3, MPZL1, PREX2, DNAJB13, SPTBN5, NDST1, TRIM52, RRAD, IDUA, GLIS2, CCDC146, CLVS1, CPEB2, SNX33, PDE11A, LEPROT, GAL3ST1,
APOL1, PARD3, CYP4V2, CASTOR1, PDZK1IP1, GLS, DCAF6, DNAI4, CRYZ, CBLIF, RFX4, CBLN4, ROPN1L, FABP7, PRPS1, LIPC, SH3BP2, RSPRY1, GGTLC1, SHANK2, ZNF862, DYNC2I1, FAM149A, SLC35E1, ELOVL7,
SEMA5B, TMEM141, TIMD4, TRAM1, CA12, DHCR24, CYB5D2, SLC34A2, ALPK2, DEPP1, CYP2C8, PIGG, WDR5B, DNM2, FRYL, TLR3, ANO6, SYNPO, NME5, BAAT, MBD5, ADD1, PALS2, FLG, BBS1,
PTPA, KIAA0513, SHISA9, GNPDA2, MYO1C, JADE1, LFNG, SPATA18, MRTFA, SLC28A1, RARRES2, ZNF337, CNDP2, GPR108, WWC1, PKD1L1-AS1, CYP3A5, PIERCE1, LOC100507487, FHDC1, BBS12, RBKS, TBL2, TRIM4, FHOD3,
TTC1, ACTR3C, MACF1, SLC6A3, MINDY2, RUFY1, WNT2B, CDR2, ADAMTS9-AS2, MAP7D2, CDH16, SLC17A3, SLC60A2, DERA, RFPL2, LOC100422737, EGLN3, NSUN4, LMNTD2, CCDC198, MMP24, C1QL1, MYL5, PDXK, VPS13D,
HOATZ, GALNT14, ANKRD33B, ARL2BP, PTPN14, CARD10, CFAP221, PTPRM, ST7L, PSORS1C3, MXD4, TMEM248, HSDL2, KAAG1, MT1F, PSAP, FAM81B, XPNPEP3, TMEM35B, FBXO38, SUSD4, RASAL2, ITIH5, CTTNBP2NL, ADAMTSL3,
DDB2, MAP3K21, HNF1B, ACSM5, CFAP184, RASA1, CSNK1G2-AS1, ARL6IP5, ANKRD29, FAM53A, RAB11FIP3, ZBTB47, SLC4A4, TM2D2, SLC17A1, TENM2, UGT1A6, JAK1, SHB, HEXIM2, KCNIP1, ERLN, ENTREP2, RNASET2, RGS22,
PLXDC2, MET, ZDHHC1, OGDHL, HSPB8, ASTN2, HBP1, ADAM10, HSF2BP, LINC00113, DAPK1, RAB18, MMAA, COPB2, MPC2, PCSK5, GOLPH3L, CDC14C, TYW1, NEXN-AS1, BABAM2, PGRMC1, AK4, GATAD1, NACC2,
CDK18, SPNS2, DNAAF11, ATP6V0E1, BBS10, LOC100506498, RPAP2, RASSF4, TMEM208, ZBED10P, ARL1, ENDOU, HPS3, POGLUT2, SLC9A9, XPC, BICC1, GFRA1, JCAD, DNAJC30, MAMDC4, CES2, EGFR, CCDC30, LACTB2,
RUSC2, SPINK13, HSPA12A, KCNMA1, RGS12, CFAP206, AIF1L, SLC38A1, HOGA1, UNC5A, PAX2, NCOA4, HTRA4, AKR1A1, SLC35F3, NMB, RRM2B, LOC100129034, APP, APOL2, BTBD10, CFLAR, FLJ31356, NRG1, ERGIC1,
COXFA4L2, SLC16A4, DNAI3, FDXR, UBXN6, SPTLC2, ZC3H7A, EFHB, UCP3, IL20RB, CERT1, PLXNB2, C5orf15, ABCC4, SLC60A1, GTF2IRD1, NICOL1, ZNF83, ZNF395, PPME1, LINC02901, NTPCR, NINJ1, ZDHHC7, LOC100506813,
IQCE, SNX7, LRRFIP2, LINC00475, SIRPA, SLITRK2, DZANK1, ZBBX, CYRIA, PRICKLE2, MTCL1, CLOCK, GLIS3, SLC75A1, SLC22A11, NUAK2, KDELR3, ADGRG1, ELP2, BSDC1, TNFAIP6, IFT22, OPTN, HGSNAT, TBC1D22A,
RAB6B, ITIH2, CSNK1G1, CXXC5, RAB11FIP5, KLKB1, KCNJ16, GNG12, TBC1D19, LAMA3, ZNF425, SYNC, ARRDC3

Low expression (352):
IGF2BP2-AS1, TIAL1, SMIM13, CDR1, WRNIP1, NFRKB, LYRM2, RIOK1, CPSF1, TAF5, VRK1, TRBV24-1, POLR1H, PSMA3, NSMCE4A, CPA6, NTAQ1, ILKAP, ENOPH1, LOC100128840, GTF2A1, AOC4P, PSMC3IP, C5AR2, EIF2S1,
SMNDC1, SHISA8, NFYA, MCUR1, KIFC1, CHL1-AS2, GPALPP1, RPIA, LOC100506929, DCPS, HEATR4, KLHL11, TMPRSS13, FAM234B, PPIL1, ERG28, LOC148709, H2AX, PGD, GEMIN2, FANCE, SRSF10, PNRC2, JARID2, LTV1,
CDKAL1, NUFIP1, HIF1A, UQCC2, NUCLEOLIN, RNF183, FAM186B, AUNIP, MLX, GMDS, CNIH1, GLO1, TCL1B, STMN1, EXOSC8, COPS4, RGS9, ZNF593, BAP1, MASTL, PPP2R3C, ERH, TUBG1, DSCC1, MON1A,
WDFY2, CENPQ, EIF4E, H4C6, H1-4, SLC68A1, TSLIG3B, SRARP, KCNH4, KDM4D, ARHGAP19-SLIT1, TXNDC16, SLC30A10, GMPPB, PAK1IP1, TMEM176A, CCER1, SLC25A33, RPUSD4, KBTBD6, CDCA4, ZBTB35, LIMD1, GLRA3, MED30,
PUSL1, PABPC1L2B, BRMS1L, REPS1, TIPIN, CDC5L, CYP1A1, HSF2, LZIC, TBCC, MTMR2, LINC02909, SCPEP1, CCNA2, DFFA, FAM47A, CIT, NHLRC2, TEX29, DMAC2L, RHEBL1, CCDC167, RCN2, BRCA1, ANAPC10,
CPSF2, MTERF4, BLM, CPA2, MIIP, KIAA2013, MRPS31, MAPK1IP1L, SNHG32, RFC3, CHORDC1, ATP5MJ, RDH11, RNGTT, KATNA1, SNRPC, LSM14B, ADGRF2P, MAB21L4, LSAMP-AS1, FDFT1, SMG7-AS1, APOBEC2, OTUD3, PRSS21,
PROSER1, CHN2, CHRM1, SNX18, PNMT, LINC00314, INCENP, LOC100129476, SPRING1, DHX8, RPP40, TRAC, PIGH, HNRNPDL, LSM2, CEP85, RPP30, NOC3L, RCBTB1, SIM1, TONSL, QSOX2, RCC1, HELLS, POLE2,
AMN, TMEM201, PRDX2, OSGEP, TMEM97, CDYL, DDX24, NCOA7, CSTF2, ZNF511, EYA3, NCAPD3, PDIK1L, ING5, MAD2L1, USP48, WDHD1, VGF, MNAT1, WNT16, NPVF, CDKN2B-AS1, AARSD1, RBM25, SLC39A5,
ARHGAP19, ADGRG5, FCF1, KRTAP4-11, ZNF582, MAD2L1BP, PIF1, CHUK, UBIAD1, BMP5, LDHAL6A, CYTL1, TAF1B, PTPMT1, GLRX5, LIN52, MRPL52, METTL3, FDXACB1, FRAT2, CLPX, OPRL1, RANBP9, NOC2L, MATCAP1,
CDC25A, SAA3P, FBXO5, ERI1, PARP2, LINC01550, HMGB2, TRAV9-2, GRM7, TAF11, HNRNPD, NT5C1A, ZNF77, KLRD1, ZGRF1, C1orf174, ROPN1, CRLF1, ASGR2, KLK2, SNHG5, H2AZ1, DTD2, BUB3, BYSL,
NXPH3, ESX1, H3C1, ATAD2, ZBTB40, FANCB, TNNC1, GCLC, DOT1L, ZCCHC17, CBL, RNASEH2B, POLR1A, GPATCH2L, PSME3, RTRAF, VWF, G2E3, KRTAP2-4, MMEL1, SMC3, HYOU1, WEE1, FOXN2, NUDT15,
PIP4P1, NDUFB8, CETP, CAPN10, ACOT7, CABP7, PSMA6, GALNT5, UCN3, GRIK4, PINX1, FANCM, DYDC1, LRR1, MAP1LC3C, KIF15, INTS6, CDADC1, COL2A1, TRIM54, ACYP1, MED20, CAV3, HJURP, PPP2R5C,
MED17, NAA16, USP28, LOC100507351, NOL12, METTL14, GMNN, TEDC1, GPAM, LOC100507547, SUCLA2, PSTK, DLGAP5, MED6, DLAT, ZNF559, C10orf55, MCEMP1, TTLL5, SLC25A15, MPHOSPH6, INPP5F, GPRC5D, USPL1, CPXM1,
UBE2E1, RRM2, RNPS1, U2AF2, PPP1R8, UBE3D, LOC339166, SAYSD1, EDARADD, BUD13, CD248, MRE11, PAPSS1, NRDE2, EML4, MCMBP, HAUS5, LYZ, ART5, CLIC6, AASDHPPT, SLC25A25, CCDC163, ADAD2, PITHD1,
SPC25, DNAJC7
